mRNA CDS binding
Aspergillus nidulans FGSC A4, Gene Ontology annotations

Binding to an mRNA molecule coding sequence (CDS).

Identifier: GO:1990715
Synonyms: mRNA coding region binding; mRNA coding sequence binding
Parent terms: is a mRNA binding
Aspect: molecular function
Evidence codes: IEA electronic annotation

Genes annotated directly (1):
- ANIA_03223 (6-phosphofructo-1-kinase): enables, IEA
